GO term: translation release factor activity, codon nonspecific
Species: Escherichia coli K-12
Database: Gene Ontology annotations
Description: A translation release factor that is not specific to particular codons; binds to guanine nucleotides.
Identifier: GO:0016150
Parent terms: is a translation release factor activity
Aspect: molecular function
Evidence codes: IBA biological aspect of ancestor; IDA direct assay

Genes annotated directly (1):
- prfC (peptide chain release factor RF3): enables, IDA PMID:5289007; IBA
